Organism: Mus musculus
Source: ChIP-Atlas target genes
Method: ChIP-seq peaks within 1 kb of the transcription start site, averaged over public experiments; at most 1,000 genes are listed

Genes ranked by mean peak score (1000):
Srsf7, Polr2a, Fus, H3f3b, Csrnp2, Arid5a, Calm1, Hsp90aa1, Fam53c, Tob1, Rpl3, Taf13, Nabp1, Rps20, Ubb, Rsrp1, Ubc, Rplp0, Actb, Hnrnpab, Cirbp, Tfrc, Gtf2b, Pdlim7, Hspa5,
Srsf2, Mfsd11, BC005537, Rps12, Ctnnb1, Slbp, Mphosph9, Mtrfr, Tra2b, Ifrd1, Eef1a1, Rps27rt, Rab13, Calm2, Zbtb37, Dynll1, Fasn, Srsf5, Calr, Dhx9, H2ax, Slc9a1, Snx5, Mgme1, Arl6ip1,
Hsp90ab1, Eef2, Jpt1, Nop58, Hnrnpa2b1, Cbx3, Errfi1, Hspa8, H4c3, Mat2a, Nucleolin, Stmn1, Btg2, Srsf3, Sub1, Caprin2, Eif4g2, Pcna, Atf4, Tsc22d1, Taf4, Spg11, Prdx1, Chchd2, Dnaja1,
Sgf29, Puf60, Rps8, Taf1d, Bkgd, Marcksl1, Btg1, Znfx1, Wsb1, Pabpc1, Klf6, Ptpn2, H3c6, Setd5, Hnrnph1, Tnrc6c, Nufip2, Gapdh, H2az1, Adpgk, 2410002F23Rik, Sptan1, Rbm38, Tubb4b, Ppp1r2,
Ints6, Srsf6, Dynlt2a2, Dynlt2a3, Zfand5, Glul, Rpl10a, Rpl41, Ddx3x, Hnrnpc, Sfpq, Vcl, Ier5l, Ermardl2, Rps2, H4f16, Raly, Oaz1, H4c4, Gadd45b, Tcte3, Ddx5, Cep95, Ppp1r15a, Plekha4,
Arl15, Rpl7a, Med22, Urgcp, Ermardl1, Rpl13, Sphk2, Plk2, Rps10, Rpl18, P4hb, Rsrc2, Kntc1, Haus1, Atp5f1a, Rps3, Dnajb9, Trim28, Rps26, Klf7, Tmsb10, Snrnp70, Sirt1, Nasp, Ftl1,
Rpl12, Lrsam1, G3bp1, Ing1, Sod1, Gtf2a1, Mylip, Rplp1, Npm1, Rbm12, Cpne1, Zfp866, Lcmt2, Mapda, Sqstm1, Serinc3, Rita1, Ddx54, Rpl35a, Iqcg, Ctsl, Fth1, Alg1, Bsg, Ube2s,
Mapk1, Actg1, Ppia, Rpl17, Mob1a, Traf7, Gls, Pcif1, Utp14b, Acsl3, Tmem175, Gak, Selenof, Hs2st1, Tmem183a, Smg5, Paip2b, Rpsa, Rpl22l1, Drg1, Eif4a1, Rab7, Klhl24, Insig1, H3c15,
H3c14, Fubp1, Dnajb4, Ywhaq, Pole4, Rraga, Eif1, Slc16a1, Dgat1, Tdp2, Acot13, Rps13, Dusp1, Als2, Paxip1, Nubp1, P4ha1, Cdc42, Txnip, Rpl21, Cabyr, Rps5, Raver1, Gorasp2, H2ac19,
H2ac18, Oga, Esyt2, Acly, Mcl1, Slc25a4, Rpl8, Aplp2, Rps15, Rpl5, Dmxl1, Rps9, Rpl26, Dzip3, Cip2a, Cited2, Ier5, Wbp4, Elf1, Ddit4, Tmem87b, Rps6, Zfp963, H3c13, H2bc18,
Ldha, Rps19, Slc3a2, H3c7, H2bc9, Napepld, Rnf34, Rpl23, Actn4, Yeats4, Arf1, Rpl15, Nkiras1, Cse1l, Rpl6, Cadm1, Impdh2, Nup93, Rpl18a, Selenot, Rbm8a, Rbm14, Gm21992, Dnajb1, Rbm39,
Skp1, Ahctf1, Rpl32, Cct8, Sephs2, Glce, Zfp36l1, Rps28, Ndufa7, Slc7a5, Ppp1r10, Mrps18b, Ssbp1, Styxl1, Mdh2, Ywhag, Cfl1, H4c14, Jund, Rpl36al, Mgat2, Fos, Plag1, Peli1, H4c12,
Rpl9, Lias, Rpl27, Pgap2, Nup98, Slc25a3, Pkm, Ptma, Rps23, H4c18, Cep85, Rpl36, Rpl13a, Ulk2, Malsu1, Etv5, Manf, Ier2, Sf3b1, Srrm2, Hif1an, Hinfp, Rps16, Map2k2, Slc72a1,
Vps52, Rps18, Hmgn2, Uspl1, Cdk12, Ppan, Cyc1, Trmo, Cdkn1a, Zfp433, Gm32687, Me2, H3f3a, Zfp119a, Rack1, Tbrg4, Sugp1, Mau2, Gpx1, Topbp1, H1f2, Rpl31, Hmgb2, Arl4d, Lsm14a,
Pofut2, Denr, Tpt1, Ccnt1, Egr1, Chka, Tra2a, Fam53a, Opn3, Zfp959, Baiap2, Slc18a1, Atp6v1b2, Dennd6a, Cdc5l, Ep400, Rhob, Canx, Topors, Tzmp1, Arrdc2, Odc1, Rnps1, Rrn3, Zzz3,
Tuba1b, Cpeb2, Rps24, Sesn2, Immt, Chrac1, Ptbp1, Tomm20, Atp1b2, Clk1, Ccdc12, Ipo7, Rab3gap1, Hapstr1, Leng8, Nrf1, Ywhae, Khdc4, Seh1l, Zfp868, H2ac25, Bclaf1, Ddx59, Nxf1, Snu13,
Ankfy1, Epc1, Cdkn2aip, Marchf7, Map1lc3b, Sec62, Efnb2, Rnpc3, Ncoa3, Supt5, Rcl1, Hif1a, Rabgap1, Kcnk5, Hnrnpl, Atp5f1b, H4c11, Idh1, Lrpap1, Cd164, H2bc12, H2ac12, Nipa2, Rmi1, Hnrnpk,
Pih1d1, Aldh16a1, Atg101, Tsc22d2, Azin1, Psmd5, Usp53, Snrpb, H3c10, Pikfyve, Eloc, Rps14, Sgk1, Rlf, Rnf216, Rpl24, Luc7l, Pnp, Abhd10, Dync1h1, Rhbdd2, Garem1, Cdc42se2, Zfp119b, AU041133,
Rps3a1, Zswim7, Ttc19, Slc2a1, Mysm1, Ska3, Mrpl57, Gtf2a2, Zwilch, Rpl4, Tuba1a, Hexim2, Psmd8, Med21, Srp9, H2bc4, H2ac6, Zdhhc13, Rps27a, Clhc1, Rtn4, Dtd2, Srsf10, H4c8, Zc3h15,
Cep295, Kansl2, Fscn1, Hjurp, A730008H23Rik, Mak16, Sin3b, Nudcd1, Eny2, Slc5a6, Cks2, Atraid, Dstn, Ulk1, Kpna2, Mrfap1, Ankrd11, Rbbp6, Dbr1, Ccdc88a, Atp6v0c, Uba2, Trappc2, Ofd1, Mrpl15,
Serbp1, Cct4, Tubgcp5, Ints13, Fgfr1op2, Upf3a, Atp13a1, Cul5, Ddb1, Taf4b, Tasor, Rpl11, H3c11, Rpl28, Wdr43, Zfp568, Atp1a1, Tuba1c, Rplp2, Kif5b, Rpl19, Txnl4a, Naa12, Pgrmc1, Ndel1,
Rce1, Tmco1, Surf4, Stkld1, Nfkbia, Wdr77, Atp5pb, Trap1, Slc5a3, Mrps6, Tm2d1, Cox5a, Trir, Eif5, Tollip, Oser1, Rbm25, Pum1, Rfk, Clk4, BC049762, Usp37, Cnot9, Sertad1, Eif5a,
Dgat2, Wnk1, Tial1, Washc4, Tmsb4x, Mettl25, Ccdc59, Sp1, Trmt10c, 1810009A15Rik, Ptpa, Crat, Kctd12, Nop10, Eps15l1, H4c9, Gadd45a, Dynll2, Rpl34-ps1, Rpl34, Tpst1, Btbd10, Crk, B230219D22Rik, H4c17,
Rps7, Cyth2, Hspa4, H2bc13, H2ac13, H3c2, Oat, Rbm33, Hnrnpf, Lrch4, Rps15a, Zfp207, Nptx2, Tsg101, Rnf10, Jak1, Armc5, Zfp696, Nherf1, Txlna, Nfyc, Irs2, Hnrnpa1, Cbx5, Appbp2,
Klf2, Ccnyl1, Vegfa, Pradc1, Cct7, Hnrnpm, Ndufc1, Ppm1b, Ddx39a, AW549877, Dgcr2, Fam222a, Ociad1, Rpl37a, Cap1, Tiparp, Plpp1, Slc30a5, Klf11, Cd81, Vapa, Etfa, Tubd1, Rps6kb1, Ckb,
Eif3a, Trappc8, Ube2z, Zfp619, Ppm1g, Serp1, Eif2a, Slc38a2, Rpl29, Wdr4, Asph, Pdia3, Catsper2, Taf15, Pafah1b1, Ndufs1, Eef1b2, Prrc2a, Orc4, Mbd5, Mrps28, Ube2a, Marchf3, Amotl2, Morc2a,
Gnpat, Fsaf1, Zfp106, Pcf11, Kat7, Srrm1, Ppp2r2a, Rcn2, Paip2, Pkd1, Rbm6, Pts, Acot9, Arhgap35, Mapk14, Rnf19b, Rpl27a, Ccm2, Hes6, Srp19, Akirin1, Smurf2, Prmt5, Bub3, Rps4x,
Ermard, Amd2, Amd1, Rpl14, Hnrnpdl, Laptm4a, H4c1, Tubb2a, Sac3d1, Ppp4r3a, Ccdc171, Farsa, Rps21, Map2k1, Polr3d, Prmt7, Avl9, Luzp1, Glg1, Rnd1, Rapgef6, Smarca5, Rpl23a, Rps17, Anapc5,
Atad3a, Tpr, Odr4, Btaf1, Sumo3, Tob2, Vps37a, Cnot7, Cltc, Pfn1, Ythdc1, Psmd11, Nop14, Grk4, Trp53inp1, Myh10, Hint1, Septin11, Oxsm, Uros, Bccip, Lmtk2, Zfp638, Nars1, Pip5k1c,
Iba57, Tgoln2, Tgoln1, Flna, Eif3b, Csde1, Adprs, Gadd45g, Smndc1, Ppp1r12a, H2bc21, H2ac20, Ccdc62, Flvcr1, Zfp869, Jun, Pelp1, Ngly1, Rpl7l1, Zfp143, Pmpca, Entr1, H2ac21, Snrpa1, Chuk,
Katna1, Pgrmc2, Slc25a5, Aqr, H1f4, Kdm3a, E4f1, Gga2, Apc, Tor1b, Cfap97, Rc3h2, Kmt5b, Tor1aip2, Cab39, Celf1, Azin2, Mocs3, Dpm1, Pnpla8, Hspa2, Nup62, Il4i1b, Atf5, Pnrc1,
Enoph1, Glrx3, Rbm3, Herc2, Rft1, Gbe1, Tigd5, Eef1d, Raf1, Zscan25, Ufl1, Txnl1, Cop1, Rnf4, Tigar, Unc50, Coa5, Pitpnb, Ippk, Nol7, Ddx21, Cnot2, Ube2d2a, Mrps35, Pmf1,
Sel1l, Srsf1, Fem1b, Klf10, Cotl1, Tbc1d20, Etfrf1, Dnai7, Por, Rpl10, Zswim3, Acot8, Pik3r3, Cdc42bpb, Nadk, Serf2, Mmaa, Sugct, Mplkip, Ggps1, Arid4b, Wipi2, Mapre1, Gpx4, Hemk2,
Ipmk, Caprin1, Phkb, Itfg1, Wdr45b, Cnbp, Smarcc1, Saysd1, Fkbp3, Sap18b, Sap18, Rab33b, Uchl1, Tcp1, Mrpl18, Hexim1, Eef1e1, Rpl37, Diaph1, H3c3, Cbx1, Hmgcr, Rpl36a, Pdia6, Pprc1,
Stt3b, Txn1, Gm33989, Ascc1, Anapc16, Herpud1, Faf2, Spc25, Junb, Capn7, Cycs, Kctd18, Gm27021, Emc8, Cox4i1, Tent4b, Nmd3, Brca2, Taf2, Hibadh, Cry2, Srcap, Slc25a32, Dcaf13, Ercc6,
Psmd7, Eed, Arcn1, Mrpl28, Rmp64, Psme4, Brd3, Ttc14, Aacs, Snrpa, Flcn, BC024978, Acad12, Siah2, Slc4a7, Paf1, Med29, H4c6, Raph1, Set, Casp8ap2, Ttll12, Sdcbp, Cacybp, Degs1,
Ccnl1, Arih1, Cdk13, Zcchc17, Snrnp40, Ttpal, Ints11, Cptp, Secisbp2, Arf6, Ranbp2, Nudc, Snip1, Dnali1, Zfand3, Pgam5, Arl2bp, Zdhhc3, Exosc7, Rps27l, Slc39a10, Bzw1, Ncbp3, Ubap2, Lipt2,
H2bc22, H2ac22, Slc61a1, Sec61a2, Ylpm1, Sde2, Sae1, Ing2, Vma12, Poldip2, Sumo1, Nop53, Sack1d, Otub1, Eif2s2, Poldip3, Etnk1, Rabgef1, Caap1, Spink10, Fbxo38, H2bc24, H2bc23, H2ac24, H2ac23,
Tnrc6a, Slc35b2, Rfx3, Cebpa, Klhl21, Nutf2, Higd1a, Srd5a3, Zfp655, Hic2, Kat8, Hsf1, Bop1, Rbfox2, Hsd17b12, Txndc11, Nol10, Ostc, Ptges3, Simc1, Daam1, Wdr70, Ss18, Arl8b, Mtmr2,
Rtn3, Zdhhc6, Vti1a, Tspan4, Polr2l, Spart, Tmed9, Ndufa6, Sec31a, Rpusd4, Sir2l1, Rnf146, Naca, 9530068E07Rik, Pbrm1, Ube2g1, Trp53inp2, Dhx37, Myl6, Sugp2, Armc6, Prpf19, Rbbp7, Stard3nl, Kdm5a

Factor: Nelfe (negative elongation factor complex member E, Rdbp)
